# regulation of bone remodeling

Organism: Homo sapiens
Source: Harmonizome dataset GO Biological Process Annotations 2015
Set type: biological process

Any process that modulates the frequency, rate or extent of bone remodeling, the processes of bone formation and resorption that combine to maintain skeletal integrity. (Gene Ontology, GO_0046850)

Genes (38):
ADAM8, TNFAIP3, S1PR1, CARTPT, TFRC, IAPP, GJA1, TNFSF11, SUCO, LTBP3, CA2, SIGLEC15, SPP1, CD38, PDK4, SRC, P2RX7, SFRP1, ATP6AP1, CSK, GREM1, LRP5, MC4R, BGLAP, CALCA,
LRP6, IL20RA, NF1, SYK, DCSTAMP, FSHB, MEPE, ITGB3, PPARGC1B, TNFRSF11B, CSF1R, TMEM64, INPP4B

Link: http://amigo.geneontology.org/amigo/term/GO:0046850
